Organism: Macaca mulatta
Source: Gene Ontology annotations
Aspect: biological process
Evidence codes: IEA electronic annotation

Genes annotated directly (1):
- SLC25A17 (solute carrier family 25 member 17): involved in, IEA

Further genes annotated to more specific terms (1):
- SLC25A32 (solute carrier family 25 member 32)

GO term: FAD transmembrane transport
The process in which flavin-adenine dinucleotide (FAD) is transported across a membrane. FAD forms the coenzyme of the prosthetic group of various flavoprotein oxidoreductase enzymes, in which it functions as an electron acceptor by being reversibly converted to its reduced form.
Identifier: GO:0035350
Synonyms: FAD membrane transport
Parent terms: is a FAD transport; is a nucleotide transmembrane transport
Child terms with annotated genes: mitochondrial FAD transmembrane transport (1)
